Set: dpep1
Organism: Homo sapiens
Source: Harmonizome dataset GeneRIF Biological Term Annotations
Set type: biological term
Association: gene-biological term associations from literature-supported statements describing functions of genes
Measurement: association by literature curation
dipeptidase 1 (renal). The protein encoded by this gene is a kidney membrane enzyme involved in the metabolism of glutathione and other similar proteins by dipeptide hydrolysis. The encoded protein is known to regulate leukotriene activity by catalyzing the conversion of leukotriene D4 to leukotriene E4. This protein uses zinc as a cofactor and acts as a disulfide-linked homodimer. Two transcript variants encoding the same protein have been found for this gene. [provided by RefSeq, Jan 2012] (NCBI Entrez Gene Database, 1800)

Genes (4):
CPS1 DPEP1 MMUT NOX4
